Transcription factor: MTF1 (metal regulatory transcription factor 1)
Species: Homo sapiens
Database: ChEA3 tissue library, pancreas
Content: genes co-expressed with the factor in samples of this tissue

Co-expressed genes (300):
IKZF5, RP5-1052I5.2, SGCZ, SNRPGP4, RP11-724O16.1, ZPBP, RP11-167N24.3, ZNF615, SLC46A3, CCR9, TANK, ATP5MKP1, SCGB2A2, ANGPTL5, NDUFAF4P1, AC016894.1, INSM2, RP11-63A23.2, RP11-378J18.6, SERINC4, FAM209A, OR2A7, ZNF582, RP11-488L18.6, RP11-126M14.1,
ELOCP22, RPL23AP63, POTEB2, SETP10, RP11-449I17.9, RP11-844G16.1, OGFOD1P1, FRG1KP, RP11-9M16.3, RP11-483E23.3, RFTN1P1, RPL12P28, CTC-281M20.3, RP3-354N19.3, FRG2HP, MTND4P7, ARL2BPP10, LRRC72, HMGB1P32, RPL22P19, XXBAC-B476C20.10, RP11-515C16.1, METTL21C, AC009518.3, RP4-799G3.2,
OR2U1P, NUTF2P4, MGAT4D, RP11-39E3.5, AC009518.2, SPANXD, RP11-670E13.3, RP4-562J12.1, PTCHD3P1, MSL2, SLC9B1P2, RP11-758G22.2, SLC9B1P4, RP11-974F13.1, MTND5P7, TBC1D22B, RAB22A, ZNF287, OR1K1, ZNF699, EIF4ENIF1, RP11-344N17.9, HNRNPA1P19, RP11-235P11.1, USP30,
YTHDF2P1, AC116050.1, ASB14, RP11-114F3.5, GAPDHP42, CCSER2, CRYGC, IFIT5, UBA52P5, NLRP13, NDUFAF4P4, RP4-631H13.4, HDX, ZNF101P1, RP11-366M4.15, CTBP2P2, ERICH6B, RP11-72K17.2, ZFP3, KLHL20, UTP3, AC099535.4, AC005730.2, GTSF1, RIC8B,
PPT1, GPR137B, MGAT4EP, OR51C4P, HMGB3P11, OR51B2, AC009963.3, IK, POU5F1P5, BMAL1, CCNI, SUGT1P2, FDPSP3, TASP1, RP11-391J13.1, ZBTB14, SYNJ1, DPP8, CTC-559E9.12, SMG7, IL3, SPANXN5, AC010150.1, AP000925.2, HMGN1P10,
PLET1, GLT1D1, RPL35AP33, RP11-236P24.1, RP11-390G14.1, LATS1, AP000350.6, GVQW1, FAM9A, RP11-26J3.4, PTGES3P2, BLZF2P, SPANXN1, CTD-2372A4.1, RP11-18B3.2, UBBP2, NCOA1, RP13-213K19.1, PPP3CC, FRG2DP, DFFBP1, RAP1A, RP4-800M22.1, PNMA6B, RP11-423E7.1,
TMEM247, OXCT2, ADAM5, SNX2, CTR9, MTCO3P9, SEC63, RP11-114G11.3, AC016577.1, CDC40, RP11-480I12.2, RPL12P43, AQP4, AC006033.22, KLHL27, FAM120B, OXCT2P1, RP11-848P1.7, NFE2L2, SEPTIN14P8, METTL14, LEO1, RP13-638C3.6, CBLL1, CTA-242H14.1,
ASB8, LLNLR-285B5.1, NDUFB10P2, SLU7, CETN4P, TMEM117, TRIM4, C1DP2, SUB1P2, LYG1, RP11-4M23.4, ASXL2, ZBTB21, UBAP1, RFXAP, CHRM4, PDS5B, FAM180A, H4C1, HTR2C, RP4-559A3.7, LMBRD1, RPL21P10, SLC47A1P1, BICRAL,
CEP63, DCAF10, INTS12, SCMH1, CDC73, CDKN2AIP, PRAMEF19, NT5CP1, AC006153.3, BEND3P1, SLC36A4, ACTBP8, WDSUB1, RP11-467H10.1, ZNF230, HNRNPA1P72, RP11-678L1.1, MTMR12, USP2, ZNF564, GPR34, WFDC12, PPIEL, ZNF852, TRIM60P14,
RSPH14, ENPP5, RP11-526D8.11, PIK3CA, RP11-1319K7.1, RP11-195E2.2, KDM7A, NPM1P17, RP11-366M4.11, MTRF1L, TNNI3K, ARMH3, GLYAT, ZNF253, TDRD3, RNF111, RP11-55K22.2, EIF4E3, CTXND1, UBA52P6, CPEB3, ATP2B3, TRAF6, MMAA, KCNC2,
DCP1B, RP11-113D6.10, CTC-559E9.13, ULK4P3, RP11-548K12.1, ENO1P1, PPP4R3B, TSG101, SOS2, PEX11A, SIN3A, DPPA3P2, AC018804.6, RPSAP26, ZNF175, RP11-114H24.2, RP11-477G18.2, PLGLA, CERS3, WI2-1896O14.1, TAB2, ZNF507, ERICH6, KRT18P24, USP27X,
HELQ, PDCD4, ZNF415, IQCF1, TENT4B, POTEA, ASMT, ZNF79, PUM2, LRRC10, CSGALNACT2, SEC24B, TBCEL, NT5CP2, AP000580.1, RP11-252P18.1, IDH3A, HSD3BP5, TRMT10A, ZNF654, MAPK1IP1L, ZNF222, RPL35AP31, C1QTNF3-AMACR, BTRC
